Organism: Homo sapiens
Source: GenCC gene-disease validity submissions

Genes (2):
- TBCE (tubulin folding cofactor E): strong (autosomal recessive, Labcorp Genetics (formerly Invitae)) PMID:120662 PMID:121408
- TBCD (tubulin folding cofactor D): definitive (autosomal recessive, ClinGen) PMID:27666370 PMID:27666374; strong (autosomal recessive, Labcorp Genetics (formerly Invitae)) PMID:27666370 PMID:27666374; supportive (autosomal recessive, Orphanet) PMID:27666370 PMID:27666374; strong (autosomal recessive, PanelApp Australia) PMID:27666370 PMID:27666374; 1 more

Disease: early-onset progressive diffuse brain atrophy-microcephaly-muscle weakness-optic atrophy syndrome
Identifier: MONDO:0044646
